Organism: Mus musculus
Source: Alliance of Genome Resources disease annotations
Evidence codes: IEA electronic annotation

Associated genes (1):
- Isca2 (iron-sulfur cluster assembly 2): implicated via orthology, IEA based on ISCA2 (Hsa)

Disease: multiple mitochondrial dysfunctions syndrome 4
A multiple mitochondrial dysfunctions syndrome that is characterized by normal development for the first months of life, followed by progressive loss of motor and social skills with hypotonia, spasticity, and nystagmus, resulting in death in early childhood, and has material basis in autosomal recessive inheritance of homozygous or compound heterozygous mutation in the iron-sulfur cluster assembly 2 gene on chromosome 14q24.
Identifier: DOID:0080136
Synonyms: ISCA2-related condition; MMDS4
Parent terms: is a autosomal recessive disease; is a multiple mitochondrial dysfunctions syndrome
